Set: glutamine metabolic process
Species: Homo sapiens
Database: Harmonizome dataset GO Biological Process Annotations 2025
Description: The chemical reactions and pathways involving glutamine, 2-amino-4-carbamoylbutanoic acid. (Gene Ontology, GO_0006541)
Link: http://amigo.geneontology.org/amigo/term/GO:0006541
Set type: biological process
Association: gene-biological process associations from curated gene annotations
Measurement: association by literature curation

Genes (13):
- ACOD1 (aconitate decarboxylase 1)
- ARHGAP11B (Rho GTPase activating protein 11B)
- GLS2 (glutaminase 2)
- GLUL (glutamate-ammonia ligase)
- GLYATL1 (glycine-N-acyltransferase like 1)
- GLYATL1B (glycine-N-acyltransferase like 1B)
- GRID1 (glutamate ionotropic receptor delta type subunit 1)
- LGSN (lengsin, lens protein with glutamine synthetase domain)
- NIT2 (nitrilase family member 2)
- PM20D1 (peptidase M20 domain containing 1)
- SIRT4 (sirtuin 4)
- SLC38A1 (solute carrier family 38 member 1)
- UCP2 (uncoupling protein 2)
